Ferroptosis suppressors, FerrDb: gene and evidence
Organism: Homo sapiens

SEH1L: Knock down of SEH1L induced ferroptosis and suppressed HCC progression [SEH1L promotes ATF3, ATF3 inhibits Ferroptosis; validated; PMID 39095556]
circ_0075829: Knockdown of circ_0075829 resulted in increased levels of Fe2+, ROS, and MDA and decreased levels of GPX4 and xCT proteins in cells [circ_0075829 inhibits miR-330-5p, miR-330-5p inhibits TCF4, TCF4 inhibits Ferroptosis; deduced; PMID 39832206]
MCM4: MCM4-inhibition enhances the efficacy of sorafenib through elevation of ferroptosis both in vitro and in vivo [MCM4 inhibits Ferroptosis; validated; PMID 39276458]
MIR744: Reduced microRNA-744 expression in mast cell-derived exosomes triggers epithelial cell ferroptosis in acute respiratory distress syndrome [MIR744 inhibits Ferroptosis; validated; PMID 39378613]
PRRX2: PRRX2 overexpression confers resistance to radiation-induced ferroptosis in skin cells [PRRX2 inhibits Ferroptosis; validated; PMID 39434056]
circPIAS1: CircPIAS1-108aa activates the SLC7A11/GPX4 pathway by inhibiting STAT1 phosphorylation to avoid ferroptosis in melanoma cells [circPIAS1 promotes (SLC7A11/GPX4), (SLC7A11/GPX4) inhibits Ferroptosis; validated; PMID 39334380]
EFNA4: EFNA4-enhanced deubiquitination of SLC7A11 inhibits ferroptosis in hepatocellular carcinoma [EFNA4 promotes SLC7A11, SLC7A11 inhibits Ferroptosis; validated; PMID 39656358]
GAS5: GAS5 promoted the reprogramming of glucose metabolism and inhibited ferroptosis in EPCs [GAS5 inhibits Ferroptosis; validated; PMID 39380269]
TPT1-AS1: Additionally, TPT1-AS1 inhibited erastin-induced ferroptosis, and in vivo experiments confirmed its oncogenic impact on tumor development [TPT1-AS1 inhibits Ferroptosis; validated; PMID 39141012]
IQANK1: CDO1 knockdown or FAM83H-AS1 overexpression promoted EC tumor growth in vivo by inhibiting ferroptosis [FAM83H-AS1 inhibits CDO1, CDO1 promotes Ferroptosis; validated; PMID 39159808]
HSPE1: Suppression of HSPE1 led to an increase in lipid peroxidation, a response that was mitigated by the ferroptosis inhibitor, suggesting that HSPE1 reduction triggered cellular ferroptosis [HSPE1 promotes GPX4, GPX4 inhibits Ferroptosis; validated; PMID 39688244]
SF3B1: The splicing factor SF3B1 confers ferroptosis resistance and promotes lung adenocarcinoma progression via upregulation of SLC7A11 [SF3B1 promotes SLC7A11, SLC7A11 inhibits Ferroptosis; validated; PMID 39127833]
ELK4: In conclusion, ELK4 enhances proliferation, invasion, and migration while inhibiting ferroptosis in SKCM cells by upregulating CHMP6 transcription [ELK4 promotes CHMP6, CHMP6 inhibits Ferroptosis; validated; PMID 39305302]
C5AR1: Knockdown of intracellular C5aR1 increases lipid peroxidation and induces ferroptosis via suppression of GPX4 expression in GBM cells [C5AR1 inhibits Ferroptosis; validated; PMID 39368999]
PART1: PART1 silencing reduced HCC cell proliferation, migration, and metastasis and promoted apoptosis and erastin-reduced ferroptosis [PART1 inhibits Ferroptosis; validated; PMID 39029955]
ADAR: Silencing ADAR1 inhibited the proliferation, invasion, and migration of CRC cells and induced ferroptosis by suppressing FAK/AKT activation, and the results of rescue assays were consistent with these mechanisms [ADAR promotes (FAK/AKT), (FAK/AKT) inhibits Ferroptosis; validated; PMID 39239920]
ZFAS1: ZFAS1 accelerated HCC proliferation and inhibited ferroptosis by the regulation of the miR-150/AIFM2 axis [ZFAS1 promotes (miR-150/AIFM2), (miR-150/AIFM2) inhibits Ferroptosis; validated; PMID 39296014]
EMC2: EMC2 suppresses ferroptosis and contributes to the progression of NPC [EMC2 inhibits Ferroptosis; validated; PMID 39709720]
MEF2D: Transcription factor MEF2D regulates aberrant expression of ACSL3 and enhances sorafenib resistance by inhibiting ferroptosis in HCC [MEF2D promotes ACSL3, ACSL3 inhibits Ferroptosis; validated; PMID 39744125]
ENO2: These results suggested that si-ENO2 induced ferroptosis in Caki-1 cells [ENO2 inhibits Ferroptosis; validated; PMID 39091581]
TRPA1: TRPA1 inhibits endothelial cell ferroptosis through the Ca2+/CaMKII/Nrf2/GPX4 signaling pathway [TRPA1 promotes (Ca2+/CaMKII/Nrf2/GPX4), (Ca2+/CaMKII/Nrf2/GPX4) inhibits Ferroptosis; validated; PMID 39386223]
Hsa_circ_0072732: Hsa_circ_0072732 enhances sunitinib resistance of renal cell carcinoma by inhibiting ferroptosis [Hsa_circ_0072732 inhibits Ferroptosis; validated; PMID 39580569]
METTL5: METTL5 impaired the ferroptosis of GC cells [METTL5 inhibits Ferroptosis; validated; PMID 39261486]
miR-9-3p: Inhibition of miR-9-3p facilitates ferroptosis by activating SAT1/p53 pathway in lung adenocarcinoma [miR-9-3p inhibits (SAT1/p53), (SAT1/p53) promotes Ferroptosis; validated; PMID 39830759]
miR-509-3p: miR-509-3p exerts a protective effect in DR by targeting SLC25A13, reducing oxidative stress, apoptosis, and ferroptosis in retinal endothelial cells [miR-509-3p inhibits Ferroptosis; validated; PMID 39508857]
